LINC01355
Homo sapiens, Enrichr library lncHUB lncRNA Co-Expression

Set type: genes whose expression correlates most with the named gene across public RNA-seq samples
Resource: https://amp.pharm.mssm.edu/lnchub/

Genes (100):
RBM5 THOC1 TCERG1 GNRH1 RBM6 TRMT13 TAS2R20 INTU POU5F2 BRWD1 USP34 MYSM1 ATAD2B ZNF546 ZNF345 ZNF891 DDX17 SREK1 ZNF26 AGAP6 OCLM RBM12B NPIPB5 LRIG2 SRSF11
CEP295 ZMYM2 TTC14 N4BP2L2 CCDC66 ZRANB2 ZNF518A C6orf163 CCNL2 LUC7L AGO3 ZBTB37 TAS2R4 PAXBP1 ZNF514 ZNF224 UBN2 SPDYE5 RBM25 NKTR KHDC4 CCNT2 CCDC14 NPIPB4 GOLGA6L4
NPIPB3 ZNF782 ZNF493 DMTF1 NPIPB6 RNPC3 LUC7L3 ZNF638 CLK1 C2orf92 ATXN3 GOLGA6L9 NPIPB8 HNRNPH1 TAS2R13 OGT RC3H1 TIA1 RSRP1 ZNF780B CFAP44 L3MBTL1 ZFC3H1 ANKAR ZNF789
CENATAC CLK4 RBM39 NPIPB13 ZNF141 ZNF354B CCDC39 TAS2R30 INO80D ANKRD36 CATSPER2 ANKRD36B ARGLU1 ANKRD61 TAS2R19 MSANTD2 CEP95 WDR27 PCGF3 CLHC1 ZNF814 PNISR SRSF10 NPHP3 FNBP4
